Organism: Xenopus tropicalis
Source: Alliance of Genome Resources disease annotations
Evidence codes: IEA electronic annotation

Associated genes (16):
- apoa4 (apolipoprotein A4): marker via orthology, IEA based on APOA4 (Hsa)
- edn1 (endothelin 1): marker via orthology, IEA based on EDN1 (Hsa)
- cat.2 (catalase, gene 2): marker via orthology, IEA based on CAT (Hsa)
- cat (catalase, gene 1): marker via orthology, IEA based on CAT (Hsa)
- capn5 (calpain 5): implicated via orthology, IEA based on CAPN5 (Hsa)
- il6 (interleukin 6): marker via orthology, IEA based on IL6 (Hsa)
- LOC100494903 (intercellular adhesion molecule 5): marker via orthology, IEA based on ICAM1 (Hsa)
- cat.3 (catalase, gene 3): marker via orthology, IEA based on CAT (Hsa)
- lrp5 (LDL receptor related protein 5): implicated via orthology, IEA based on LRP5 (Hsa)
- fgf2 (fibroblast growth factor 2): marker via orthology, IEA based on FGF2 (Hsa)
- bdnf (brain-derived neurotrophic factor): marker via orthology, IEA based on BDNF (Hsa)
- LOC100494743 (intercellular adhesion molecule 5): marker via orthology, IEA based on ICAM1 (Hsa)
- hgf (hepatocyte growth factor): marker via orthology, IEA based on HGF (Hsa)
- lta (lymphotoxin alpha): implicated via orthology, IEA based on LTA (Hsa)
- serpinf1 (serpin peptidase inhibitor, clade F (alpha-2 antiplasmin, pigment epithelium derived factor), member 1): marker via orthology, IEA based on SERPINF1 (Hsa)
- kng1 (kininogen 1): marker via orthology, IEA based on KNG1 (Hsa)

Disease: neovascular inflammatory vitreoretinopathy
A retinal and vitreous disease characterized by ocular inflammation, vascular dropout, large spots of hyperpigmentation, neovascularization of the peripheral and posterior retina, vitreous hemorrhage, and retinal detachment that has material basis in heterozygous mutation in the CAPN5 gene on chromosome 11q13.5.
Identifier: DOID:9719
Synonyms: ADNIV; CAPN5-RELATED CONDITION; neovascular inflammatory vitreoretinopathies; neovascular inflammatory vitreoretinopathy, autosomal dominant; proliferative vitreoretinopathies; proliferative vitreoretinopathy
Parent terms: is a retinal disease; is a vitreous disease
